Organism: Homo sapiens
Source: Enrichr library PFOCR Pathways 2023
Set type: genes read from a pathway figure of a published paper
Resource: https://pfocr.wikipathways.org/

Genes (10):
GRB2 AEBP1 LDHA HSD11B2 HDAC1 IRS1 IGF1 BRAF GAB1 MTOR

Gene list: PMC4136812 F4
Study: PMC4136812
